GO term: negative regulation of sodium ion transport
Species: Danio rerio
Database: Gene Ontology annotations
Description: Any process that decreases the frequency, rate or extent of the directed movement of sodium ions (Na+) into, out of or within a cell, or between cells, by means of some agent such as a transporter or pore.
Identifier: GO:0010766
Parent terms: is a regulation of sodium ion transport; is a negative regulation of monoatomic ion transport
Regulates: negatively regulates sodium ion transport
Aspect: biological process
Evidence codes: IBA biological aspect of ancestor; IEA electronic annotation

Genes annotated directly (3):
- wnk4a (WNK lysine deficient protein kinase 4a): involved in, IBA
- wnk3 (WNK lysine deficient protein kinase 3): involved in, IBA
- nedd4l (NEDD4 like E3 ubiquitin protein ligase): involved in, IEA
